brachydactyly-arterial hypertension syndrome
Homo sapiens, GenCC gene-disease validity submissions

Identifier: MONDO:0007211

Genes (1):
- PDE3A (phosphodiesterase 3A): strong (autosomal dominant, Labcorp Genetics (formerly Invitae)) PMID:25961942 PMID:27053290; supportive (autosomal dominant, Orphanet) PMID:25961942; strong (autosomal dominant, PanelApp Australia) PMID:25961942
